Organism: Homo sapiens
Source: Human Phenotype Ontology gene annotations

Genes with this phenotype in their diseases (17):
- COG2 (component of oligomeric golgi complex 2): COG2-CDG (ORPHA:435934, frequent); congenital disorder of glycosylation, type IIq (OMIM:617395, 1/1)
- FANCI (FA complementation group I): Fanconi anemia complementation group I (OMIM:609053, 1/1)
- FGF8 (fibroblast growth factor 8): hypogonadotropic hypogonadism 6 with or without anosmia (OMIM:612702)
- GHSR (growth hormone secretagogue receptor): short stature due to GHSR deficiency (OMIM:615925, occasional)
- GNB2 (G protein subunit beta 2): neurodevelopmental disorder with hypotonia and dysmorphic facies (OMIM:619503, 1/12)
- GTPBP2 (GTP binding protein 2): Jaberi-Elahi syndrome (OMIM:617988, 1/1)
- HS6ST1 (heparan sulfate 6-O-sulfotransferase 1): hypogonadotropic hypogonadism 15 with or without anosmia (OMIM:614880, occasional)
- KIAA0753 (KIAA0753): Joubert syndrome 38 (OMIM:619476, 1/2); short-rib thoracic dysplasia 21 without polydactyly (OMIM:619479, 2/4)
- MAGEL2 (MAGE family member L2): Schaaf-Yang syndrome (ORPHA:398069, frequent)
- MAST3 (microtubule associated serine/threonine kinase 3): developmental and epileptic encephalopathy 108 (OMIM:620115, 4/5)
- MED12 (mediator complex subunit 12): FG syndrome type 1 (ORPHA:93932, frequent)
- RBM28 (RNA binding motif protein 28): ANE syndrome (OMIM:612079, 1/1)
- RNU4-2 (RNA, U4 small nuclear 2): neurodevelopmental disorder with hypotonia, brain anomalies, distinctive facies, and absent language (OMIM:620851, 2/45)
- SIM1 (SIM bHLH transcription factor 1): SIM1-related Prader-Willi-like syndrome (ORPHA:398079, frequent)
- VSX1 (visual system homeobox 1): craniofacial anomalies and anterior segment dysgenesis syndrome (OMIM:614195, 1/3)
- ZFX (zinc finger protein X-linked): intellectual developmental disorder, X-linked, syndromic 37 (OMIM:301118, 1/13)
- ZRSR2 (zinc finger CCCH-type, RNA binding motif and serine/arginine rich 2): orofaciodigital syndrome 21 (OMIM:301132, 1/1)

Further genes annotated to more specific terms (1):
- NDE1 (nudE neurodevelopment protein 1)

Phenotype: Small pituitary gland
An abnormally decreased size of the pituitary gland.
Identifier: HP:0012506
Parent terms: is a Abnormal size of pituitary gland
Child terms with annotated genes: Atrophic pituitary gland (1)
